# K63-linked deubiquitinase activity

Organism: Xenopus tropicalis
Source: Gene Ontology annotations
Aspect: molecular function
Evidence codes: IBA biological aspect of ancestor; IEA electronic annotation

Hydrolysis of a ubiquitin unit from a ubiquitinated protein linked via the Lys63 residue of ubiquitin.

Genes annotated directly: enables, IEA; IBA (4):
cyld, stambp, stambpl1, otud4

Genes annotated directly: enables, IBA (4):
otud5, LOC100489307, LOC100488183, alg13

Identifier: GO:0061578
Synonyms: K63-specific deubiquitinase activity; Lys63-specific deubiquitinase activity
Parent terms: is a deubiquitinase activity
